# XPC complex (GO:0071942)

Organism: Mus musculus
Source: miEAA, GO Annotations indirect mature

microRNAs (2):
- mmu-miR-17-5p
- mmu-miR-223-3p
